SETD1A
Homo sapiens, miEAA, TransmiR Transcription factors precursor

microRNAs (503):
hsa-let-7e, hsa-let-7f-2, hsa-let-7g, hsa-let-7i, hsa-mir-101-1, hsa-mir-10392, hsa-mir-10394, hsa-mir-10396a, hsa-mir-10397, hsa-mir-10399, hsa-mir-103a-1, hsa-mir-103a-2, hsa-mir-10523, hsa-mir-10525, hsa-mir-107, hsa-mir-1180, hsa-mir-1182, hsa-mir-1184-1, hsa-mir-1199, hsa-mir-1204, hsa-mir-1205, hsa-mir-1206, hsa-mir-1207, hsa-mir-12114, hsa-mir-12119,
hsa-mir-12122, hsa-mir-12127, hsa-mir-12129, hsa-mir-12130, hsa-mir-12132, hsa-mir-12133, hsa-mir-12135, hsa-mir-1225, hsa-mir-1226, hsa-mir-1227, hsa-mir-1229, hsa-mir-1234, hsa-mir-1238, hsa-mir-1244-1, hsa-mir-1255b-2, hsa-mir-1256, hsa-mir-125a, hsa-mir-1268b, hsa-mir-1271, hsa-mir-1276, hsa-mir-1278, hsa-mir-1281, hsa-mir-1284, hsa-mir-1285-1, hsa-mir-1288,
hsa-mir-1289-1, hsa-mir-1292, hsa-mir-1296, hsa-mir-1302-10, hsa-mir-1302-11, hsa-mir-1302-2, hsa-mir-1302-3, hsa-mir-1302-9, hsa-mir-1306, hsa-mir-130b, hsa-mir-132, hsa-mir-1343, hsa-mir-1470, hsa-mir-148a, hsa-mir-149, hsa-mir-153-1, hsa-mir-1537, hsa-mir-1538, hsa-mir-15a, hsa-mir-16-1, hsa-mir-17, hsa-mir-181c, hsa-mir-181d, hsa-mir-1825, hsa-mir-185,
hsa-mir-18a, hsa-mir-1908, hsa-mir-1909, hsa-mir-191, hsa-mir-1914, hsa-mir-193b, hsa-mir-1976, hsa-mir-19a, hsa-mir-19b-1, hsa-mir-20a, hsa-mir-210, hsa-mir-212, hsa-mir-218-1, hsa-mir-218-2, hsa-mir-219a-1, hsa-mir-22, hsa-mir-2277, hsa-mir-2355, hsa-mir-2467, hsa-mir-26a-2, hsa-mir-2861, hsa-mir-2909, hsa-mir-301b, hsa-mir-30c-1, hsa-mir-30e,
hsa-mir-31, hsa-mir-3115, hsa-mir-3116-1, hsa-mir-3120, hsa-mir-3121, hsa-mir-3127, hsa-mir-3128, hsa-mir-3133, hsa-mir-3134, hsa-mir-3135a, hsa-mir-3137, hsa-mir-3138, hsa-mir-3139, hsa-mir-3150a, hsa-mir-3155a, hsa-mir-3161, hsa-mir-3162, hsa-mir-3163, hsa-mir-3164, hsa-mir-3170, hsa-mir-3173, hsa-mir-3174, hsa-mir-3175, hsa-mir-3176, hsa-mir-3177,
hsa-mir-3180-1, hsa-mir-3180-2, hsa-mir-3180-3, hsa-mir-3180-5, hsa-mir-3181, hsa-mir-3183, hsa-mir-3188, hsa-mir-3190, hsa-mir-3191, hsa-mir-3198-1, hsa-mir-3199-2, hsa-mir-32, hsa-mir-3202-1, hsa-mir-320b-1, hsa-mir-33a, hsa-mir-33b, hsa-mir-340, hsa-mir-342, hsa-mir-345, hsa-mir-346, hsa-mir-34a, hsa-mir-3609, hsa-mir-3610, hsa-mir-3613, hsa-mir-3614,
hsa-mir-3615, hsa-mir-3618, hsa-mir-3620, hsa-mir-3648-2, hsa-mir-3649, hsa-mir-3657, hsa-mir-3658, hsa-mir-3659, hsa-mir-365a, hsa-mir-3661, hsa-mir-3665, hsa-mir-3666, hsa-mir-3671, hsa-mir-3677, hsa-mir-3678, hsa-mir-3680-2, hsa-mir-3684, hsa-mir-3691, hsa-mir-3692, hsa-mir-3714, hsa-mir-378d-2, hsa-mir-378i, hsa-mir-3908, hsa-mir-3913-1, hsa-mir-3917,
hsa-mir-3922, hsa-mir-3936, hsa-mir-3939, hsa-mir-3941, hsa-mir-3944, hsa-mir-3960, hsa-mir-3973, hsa-mir-3978, hsa-mir-424, hsa-mir-425, hsa-mir-4257, hsa-mir-4292, hsa-mir-4296, hsa-mir-4306, hsa-mir-4308, hsa-mir-4315-1, hsa-mir-4315-2, hsa-mir-4329, hsa-mir-4422, hsa-mir-4428, hsa-mir-4434, hsa-mir-4440, hsa-mir-4441, hsa-mir-4442, hsa-mir-4444-1,
hsa-mir-4449, hsa-mir-4467, hsa-mir-4469, hsa-mir-4470, hsa-mir-4480, hsa-mir-4485, hsa-mir-4498, hsa-mir-4499, hsa-mir-4500, hsa-mir-4504, hsa-mir-4511, hsa-mir-4514, hsa-mir-4515, hsa-mir-4519, hsa-mir-4521, hsa-mir-4523, hsa-mir-4525, hsa-mir-4530, hsa-mir-4633, hsa-mir-4635, hsa-mir-4639, hsa-mir-4640, hsa-mir-4641, hsa-mir-4644, hsa-mir-4647,
hsa-mir-4648, hsa-mir-4651, hsa-mir-4653, hsa-mir-4654, hsa-mir-4658, hsa-mir-4665, hsa-mir-4666a, hsa-mir-4668, hsa-mir-4669, hsa-mir-4671, hsa-mir-4672, hsa-mir-4673, hsa-mir-4674, hsa-mir-4676, hsa-mir-4677, hsa-mir-4680, hsa-mir-4681, hsa-mir-4685, hsa-mir-4700, hsa-mir-4707, hsa-mir-4714, hsa-mir-4721, hsa-mir-4722, hsa-mir-4723, hsa-mir-4724,
hsa-mir-4726, hsa-mir-4728, hsa-mir-4729, hsa-mir-4730, hsa-mir-4734, hsa-mir-4738, hsa-mir-4745, hsa-mir-4747, hsa-mir-4748, hsa-mir-4749, hsa-mir-4751, hsa-mir-4753, hsa-mir-4754, hsa-mir-4755, hsa-mir-4761, hsa-mir-4762, hsa-mir-4766, hsa-mir-4771-2, hsa-mir-4774, hsa-mir-4777, hsa-mir-4779, hsa-mir-4782, hsa-mir-4784, hsa-mir-4785, hsa-mir-4786,
hsa-mir-4787, hsa-mir-4794, hsa-mir-4796, hsa-mir-4804, hsa-mir-484, hsa-mir-4999, hsa-mir-5001, hsa-mir-5003, hsa-mir-5006, hsa-mir-5008, hsa-mir-5009, hsa-mir-5010, hsa-mir-503, hsa-mir-5088, hsa-mir-5090, hsa-mir-5094, hsa-mir-5188, hsa-mir-5192, hsa-mir-5194, hsa-mir-548ac, hsa-mir-548aq, hsa-mir-548ar, hsa-mir-548as, hsa-mir-548at, hsa-mir-548b,
hsa-mir-548c, hsa-mir-548d-1, hsa-mir-548h-3, hsa-mir-548j, hsa-mir-548k, hsa-mir-548n, hsa-mir-548s, hsa-mir-550a-1, hsa-mir-550a-2, hsa-mir-550a-3, hsa-mir-551b, hsa-mir-555, hsa-mir-556, hsa-mir-5572, hsa-mir-558, hsa-mir-5581, hsa-mir-5582, hsa-mir-5585, hsa-mir-5587, hsa-mir-562, hsa-mir-564, hsa-mir-568, hsa-mir-5687, hsa-mir-5688, hsa-mir-5690,
hsa-mir-5706, hsa-mir-576, hsa-mir-577, hsa-mir-578, hsa-mir-5787, hsa-mir-583, hsa-mir-585, hsa-mir-586, hsa-mir-590, hsa-mir-591, hsa-mir-601, hsa-mir-604, hsa-mir-607, hsa-mir-6070, hsa-mir-6079, hsa-mir-608, hsa-mir-6084, hsa-mir-6089-2, hsa-mir-6090, hsa-mir-612, hsa-mir-6124, hsa-mir-616, hsa-mir-619, hsa-mir-620, hsa-mir-621,
hsa-mir-624, hsa-mir-625, hsa-mir-635, hsa-mir-636, hsa-mir-637, hsa-mir-638, hsa-mir-641, hsa-mir-647, hsa-mir-6504, hsa-mir-6506, hsa-mir-6509, hsa-mir-6511a-1, hsa-mir-6511b-1, hsa-mir-6512, hsa-mir-6514, hsa-mir-652, hsa-mir-6529, hsa-mir-658, hsa-mir-663a, hsa-mir-664b, hsa-mir-671, hsa-mir-6719, hsa-mir-6726, hsa-mir-6728, hsa-mir-6732,
hsa-mir-6734, hsa-mir-6736, hsa-mir-6738, hsa-mir-6739, hsa-mir-6740, hsa-mir-6741, hsa-mir-6742, hsa-mir-6745, hsa-mir-6746, hsa-mir-6748, hsa-mir-6751, hsa-mir-6761, hsa-mir-6762, hsa-mir-6763, hsa-mir-6766, hsa-mir-6767, hsa-mir-6768, hsa-mir-6769a, hsa-mir-6770-1, hsa-mir-6770-3, hsa-mir-6775, hsa-mir-6776, hsa-mir-6777, hsa-mir-6778, hsa-mir-6779,
hsa-mir-6780a, hsa-mir-6782, hsa-mir-6783, hsa-mir-6784, hsa-mir-6786, hsa-mir-6789, hsa-mir-6791, hsa-mir-6793, hsa-mir-6794, hsa-mir-6796, hsa-mir-6797, hsa-mir-6799, hsa-mir-6801, hsa-mir-6802, hsa-mir-6803, hsa-mir-6804, hsa-mir-6806, hsa-mir-6807, hsa-mir-6810, hsa-mir-6815, hsa-mir-6816, hsa-mir-6818, hsa-mir-6819, hsa-mir-6821, hsa-mir-6822,
hsa-mir-6824, hsa-mir-6825, hsa-mir-6827, hsa-mir-6830, hsa-mir-6831, hsa-mir-6832, hsa-mir-6836, hsa-mir-6838, hsa-mir-6840, hsa-mir-6845, hsa-mir-6848, hsa-mir-6849, hsa-mir-6850, hsa-mir-6852, hsa-mir-6853, hsa-mir-6855, hsa-mir-6856, hsa-mir-6858, hsa-mir-6859-1, hsa-mir-6861, hsa-mir-6864, hsa-mir-6865, hsa-mir-6866, hsa-mir-6869, hsa-mir-6871,
hsa-mir-6874, hsa-mir-6878, hsa-mir-6879, hsa-mir-6881, hsa-mir-6882, hsa-mir-6888, hsa-mir-6889, hsa-mir-6892, hsa-mir-6893, hsa-mir-7-1, hsa-mir-7106, hsa-mir-7107, hsa-mir-7109, hsa-mir-7111, hsa-mir-7112, hsa-mir-7150, hsa-mir-718, hsa-mir-744, hsa-mir-760, hsa-mir-762, hsa-mir-765, hsa-mir-7705, hsa-mir-7706, hsa-mir-7845, hsa-mir-7854,
hsa-mir-7855, hsa-mir-7974, hsa-mir-7976, hsa-mir-8057, hsa-mir-8064, hsa-mir-8072, hsa-mir-8073, hsa-mir-8075, hsa-mir-8078, hsa-mir-8085, hsa-mir-8086, hsa-mir-877, hsa-mir-9-2, hsa-mir-922, hsa-mir-92a-1, hsa-mir-937, hsa-mir-938, hsa-mir-939, hsa-mir-940, hsa-mir-941-1, hsa-mir-941-2, hsa-mir-941-3, hsa-mir-941-4, hsa-mir-941-5, hsa-mir-943,
hsa-mir-98, hsa-mir-9899, hsa-mir-99b
